Disease: Roifman Syndrome
Species: Homo sapiens
Database: Rat Genome Database disease ontology annotations
Identifier: DOID:9002458
Synonyms: RFMN; Spondyloepiphseal dysplasia, retinal dystrophy, and antibody deficiency; SPONDYLOEPIPHYSEAL DYSPLASIA, RETINAL DYSTROPHY, AND ANTIBODY DEFICIENCY
Parent terms: is a cardiomyopathy; is a syndrome; is a osteochondrodysplasia; is a retinal disease; is a primary immunodeficiency disease; is a X-Linked Intellectual Developmental Disorders
Evidence codes: EXP inferred from experiment; IAGP association of genotype and phenotype

Genes annotated directly (2):
- FANCM (FA complementation group M): IAGP from ClinVar PMID:25741868
- RNU4ATAC (RNA, U4atac small nuclear): EXP from CTD PMID:26522830; IAGP from OMIM; IAGP from ClinVar PMID:25741868
